Vesicular stomatitis Indiana virus (strain 98COE North America): curated Gene Ontology annotations
Source: UniProt-GOA
Evidence codes: IPI physical interaction; ISS sequence or structural similarity

host cell cytoplasm (cellular component, GO:0030430)
- N (Nucleoprotein): located in, ISS
- M (Matrix protein): located in, ISS
- P (Phosphoprotein): located in, ISS
- L (RNA-directed RNA polymerase L): located in, ISS

host cell endomembrane system (cellular component, GO:0033645)
- M: located in, ISS

host cell membrane (cellular component, GO:0033644)
- G (Glycoprotein): located in, ISS

host cell nuclear membrane (cellular component, GO:0044200)
- M: located in, ISS

host cell nucleus (cellular component, GO:0042025)
- M: located in, ISS

virion membrane (cellular component, GO:0055036)
- G: located in, ISS

GTPase activity (molecular function, GO:0003924)
- L: enables, ISS

protein binding (molecular function, GO:0005515)
- M: enables, IPI with UniProtKB:Q96J02 PMID:37100772

negative stranded viral RNA replication (biological process, GO:0039689)
- L: involved in, ISS

symbiont-mediated suppression of host transcription initiation from RNA polymerase II promoter (biological process, GO:0039602)
- M: involved in, ISS
